# positive regulation of secretion by cell (GO:1903532)

Organism: Caenorhabditis elegans
Source: WormEnrichr library GO Biological Process AutoRIF Predicted zscore
Set type: genes predicted for the term from their co-expression with genes already linked to it

Genes (200):
unc-44, sad-1, Y43F8C.3, nhl-2, egl-27, nlr-1, T28D6.5, smp-1, plx-2, sax-7, hmr-1, rbc-1, daf-5, lin-17, unc-103, dip-2, twk-2, phkb-1, trp-2, tbc-8, cnt-2, qui-1, din-1, pitp-1, egl-19,
kpc-1, rbc-2, aex-3, plc-1, ten-1, camt-1, B0198.3, F28E10.1, marc-5, let-526, unc-9, vps-50, madd-4, unc-16, cpna-5, gei-8, ilcr-1, fmil-1, pqn-41, T28D6.4, lrp-2, unc-18, hif-1, pis-1, sipa-1,
egl-8, unc-70, gar-2, pac-1, frm-8, ddr-1, mapk-15, F33G12.6, zag-1, magi-1, grk-2, egl-2, dkf-2, zfp-1, K09F5.6, ssl-1, daf-8, cla-1, nhl-3, pll-1, Y64G10A.7, syd-2, che-12, dmsr-8, Y39G10AR.11,
ldb-1, par-1, afd-1, ccb-1, unc-13, rbf-1, bris-1, F07C6.4, snx-13, egl-30, pqn-87, syg-1, cls-3, mgl-2, lin-14, unc-40, jip-1, sup-37, F28C1.3, mrck-1, Y73F8A.5, ida-1, ctbp-1, plx-1, che-3,
bug-1, M02E1.1, rpi-2, unc-41, ptp-3, Y54G2A.26, unc-80, ddr-2, dop-5, unc-79, apa-2, unc-31, unc-10, dep-1, sma-9, nrx-1, fmi-1, rimb-1, dgk-3, set-16, dgk-5, jph-1, F26F12.3, miz-1, rpm-1,
tol-1, unc-14, rgs-6, unc-32, chd-7, unc-104, jnk-1, cbp-1, max-1, unc-53, F32B5.7, mgl-3, trk-1, mig-38, Y50D7A.8, tag-180, dpy-21, dgk-1, unc-77, nsf-1, zoo-1, ptp-1, daf-19, hda-4, pkc-1,
gpa-7, K05F1.6, toe-4, DH11.5, unc-36, F54C8.6, cest-19, bam-2, unc-26, ser-3, madd-2, mpz-1, ckr-2, egl-10, daf-2, nhr-88, lad-2, gpcp-1, lin-59, tub-2, syd-1, W03G11.4, vab-1, ZK287.1, olrn-1,
K10C3.4, mig-39, dyn-1, unc-33, zfh-2, frm-3, slo-1, F10E7.9, nca-2, T04C9.1, cfi-1, jac-1, R04E5.8, cdh-1, unc-73, gbb-1, twk-39, mfsd-6, acy-1, wdfy-3, T28B11.1, spc-1, mnk-1, lst-6, tom-1
